Organism: Homo sapiens
Source: RegNetwork

Targets (30):
ABCB1 AGT ANAPC4 AR CCNB1 CCNC CDC20 CDH1 CDKN3 CKS2 CXCR4 E2F1 EGFR ERBB2 ERBB3 FAS KPNA2 MET MIA MMP13 MMP2 MNAT1 MYCN RAD9A RBBP8
SKP2 SLC6A4 SUMO1 TOP2A TYMS

Regulator: YBX1 (Y-box binding protein 1)
